# chemical compound accumulation: decreased (phosphomannan)

Organism: Candida albicans SC5314
Source: Candida Genome Database phenotype annotations

Genes whose perturbation gives this phenotype (2):
- VRG4 (GDP-mannose transporter): repressible, heterozygous diploid, classical genetics, cell wall phosphomannan is decreased PMID:11741841
- OCH1 (Och1p): null, homozygous diploid, classical genetics PMID:16263704

Parent terms: is a chemical compound accumulation: decreased
